GO term: iron-sulfur cluster binding
Species: Sus scrofa
Database: Gene Ontology annotations
Description: Binding to an iron-sulfur cluster, a combination of iron and sulfur atoms.
Identifier: GO:0051536
Synonyms: Fe/S binding; iron sulfur cluster binding; iron sulphur cluster binding; iron-sulphur cluster binding
Parent terms: is a metal cluster binding
Child terms with annotated genes: 2 iron, 2 sulfur cluster binding (26); 3 iron, 4 sulfur cluster binding (2); 4 iron, 4 sulfur cluster binding (26)
Aspect: molecular function
Evidence codes: IBA biological aspect of ancestor; IDA direct assay; IEA electronic annotation

Genes annotated directly (4):
- NUBP1 (NUBP iron-sulfur cluster assembly factor 1, cytosolic): enables, IEA; IBA
- BOLA2B (bolA family member 2B): enables, IBA
- NUBP2 (NUBP iron-sulfur cluster assembly factor 2, cytosolic): enables, IEA; IBA
- ETFDH (electron transfer flavoprotein dehydrogenase): enables, IDA PMID:17050691; IDA PMID:4052375; IEA

Genes annotated directly: enables, IEA (24):
A0A287B4H3, A0A8D0YZP3, AOX2, AOX4, CALN1, CDK5RAP1, CDKAL1, CIAPIN1, DPYD, ELP3, FDX1, FDX2, ISCA1, ISCA2, ISCU, LIAS, MOCS1, NDUFS1, NFU1, NUBPL, RSAD1, RSAD2, SDHB, XDH

Further genes annotated to more specific terms (25):
CISD2, POLR3F, NTHL1, MUTYH, IREB2, FXN, RFESD, AOX1, A0A287BBW3, ACO2, RTEL1, NDUFS8, CISD3, PRIM2, ACO1, SLC25A39, AIFM3, CMAH, METTL17, UQCRFS1, DNA2, EXO5, UBE2D1, NDUFV1, GLRX3
